Transcription factor: ZNF793 (zinc finger protein 793)
Species: Homo sapiens
Database: ChEA3, Enrichr query co-occurrence library
Content: the 300 genes that most often appear with the factor in gene lists submitted for enrichment analysis

Co-occurring genes (299):
EGR1, ZNF667, ZNF829, ZNF253, PXDN, ZNF566, ZNF135, ZNF528, ZNF93, ZNF493, ZNF626, ZNF585B, ZSCAN18, ZFP30, ZNF737, ZNF610, CADPS2, BCL11A, ZNF43, NCOA3, HOOK1, ZNF568, ZNF529, ZFP14, ZNF570,
CHD6, ZNF85, CXCL10, ZNF571, ABCB1, FGFR1, SOX4, HHAT, ZNF608, ZFP3, ZNF573, ZNF585A, ZNF772, ZNF471, ZNF347, AURKB, ARHGAP42, ZNF470, ZNF682, ZNF439, ZNF486, ZNF418, ZNF527, NBEA, ZNF300,
ZNF91, ZNF506, ZNF569, ZNF117, ZNF677, PCDHB16, NRCAM, SETBP1, ZNF345, XK, KCNMA1, SMIM29, ABLIM1, ZNF606, ZNF711, PLXDC2, FZD9, SEMA6A, ZNF546, VCAN, SLC16A9, CPM, ZNF708, ZNF154, ZNF461,
AUTS2, ZNF594, ZNF607, ZNF578, ZNF256, PTP4A3, PTPRD, TCF7L2, ZNF540, PDPK1, RORA, BEX2, CELSR1, ZNF415, NFIA, ZNF382, ZNF502, ZNF542P, ZNF429, COL5A1, SATB1, ZNF320, DDR2, ZFP82, FAM169A,
PDE4B, CCND2, POPDC1, RNF125, ZNF605, ZNF781, PIGU, BHLHE40, MYO5C, NOVA1, ZNF567, CHEK2, CDH2, LCOR, ZNF814, POLR1B, PAG1, PROM1, MEST, ZNF790, ZNF681, GDF15, TSPAN2, BACH2, AKAP12,
NFIB, SNX10, DLEC1, RAP1GAP2, ZNF420, ZNF404, PBX1, MECOM, GUCY1A1, SESN3, EMB, ZNF704, ZNF850, FN1, KIF5C, NEGR1, ZIK1, SH3BGRL2, MX1, NREP, LONRF2, LRCH4, EPCAM, IFI44L, LRIG1,
PLAG1, LGALS13, REPS2, CNTN1, ZNF780B, ZNF880, IGFBP5, JAKMIP2, ZNF107, MAP1B, NIBAN1, NR4A2, ZNF10, ZNF234, ZNF559, TGFB2, TXNIP, ANO5, ZNF875, SGK3, MELTF, CADM1, TMOD2, RPS6KA6, MYEF2,
FAT4, SLC7A11, POLR1G, NPRL3, SHISA9, ZNF615, SLC16A14, PKIA, PPP1R9A, ZNF260, ANK3, TMEM170B, ZNF233, AFF3, PCLO, ZFP28, IGF2BP1, BCL11B, RETREG1, TRMT9B, RAB3B, TENT5A, DMD, DPYSL2, RYR2,
CDK5R1, KIF21A, LPP, ZNF577, ZNF329, SULF2, CPAMD8, LGALS12, PDE4D, BASP1, ZNF714, ZNF662, TRIM2, CPA4, AASS, NR3C2, SORL1, ZNF583, PATJ, HERC5, SGK1, NCAM2, NRIP1, CTSF, IFIT3,
ZNF302, ZNF431, PCDHGA5, HDAC9, ZNF492, EPHA4, DSEL, RNF150, TPM1, GNPDA1, MEF2C, ARRDC3, C3, TP53INP1, ZNF788P, SERPINB8, VAV3, SLC2A3, SCN8A, DTNA, CXCR4, AP1S3, SCAI, PTPRJ, NINL,
PDE7A, GBP4, CNTN4, HOOK2, PPP1R3B, GDPD1, CEP126, ZNF738, BCL2, MED12L, STEAP2, RIMKLB, CDCP1, SDK2, SLC38A1, TNS1, DCLK1, ZBTB8A, FOXP1, TMTC1, SIPA1L2, XAF1, KAT6B, FEM1C, SLC47A1,
SLC40A1, ZDBF2, SEMA6D, PCDH7, OAS2, ARID5B, SOCS2, GHR, MYO10, NEURL1, CYP1B1, ZNF665, BMP2, IKZF2, TENT5C, IRS2, FOS, ZNF480, ZNF582, CYP21A2, FMO4, FNBP1L, PHGDH, UGCG
